GO term: mitochondrial transport
Species: Canis lupus familiaris
Database: Gene Ontology annotations
Description: Transport of substances into, out of or within a mitochondrion.
Identifier: GO:0006839
Parent terms: is a intracellular transport
Child terms with annotated genes: mitochondrion to lysosome vesicle-mediated transport (3); mitochondrial transmembrane transport (47); mitochondrial protein import pathway (37)
Aspect: biological process
Evidence codes: IBA biological aspect of ancestor; IEA electronic annotation

Genes annotated directly (2):
- SLC25A20 (solute carrier family 25 member 20): involved in, IEA
- FLVCR1 (FLVCR choline and heme transporter 1): involved in, IBA; IEA

Further genes annotated to more specific terms (62):
- A0A8I3MH63
- A0A8I3NLF3
- A0A8I3NQG0
- A0A8I3P345
- A0A8I3S5W1
- A0A8I3SCM9
- ABCB10 (ATP binding cassette subfamily B member 10)
- AGK (acylglycerol kinase)
- AIFM1 (apoptosis inducing factor mitochondria associated 1)
- CCS (copper chaperone for superoxide dismutase)
- CHCHD4 (coiled-coil-helix-coiled-coil-helix domain containing 4)
- CPT1B (carnitine palmitoyltransferase 1B)
- DNAJC15 (DnaJ heat shock protein family (Hsp40) member C15)
- DNAJC19 (DnaJ heat shock protein family (Hsp40) member C19)
- DNLZ (DNL-type zinc finger)
- GRPEL1 (GrpE like 1, mitochondrial)
- HSP90AA1 (heat shock protein 90 alpha family class A member 1)
- HSPD1 (heat shock protein family D (Hsp60) member 1)
- LMNB2 (lamin B2)
- LOC100855486 (mitochondrial import receptor subunit TOM22 homolog)
- LOC102152446 (coronin-7)
- LOC102152873 (voltage-dependent anion-selective channel protein 1-like)
- MPC1 (mitochondrial pyruvate carrier 1)
- MPC2 (mitochondrial pyruvate carrier 2)
- NDUFA13 (NADH:ubiquinone oxidoreductase subunit A13)
- PINK1 (PTEN induced kinase 1)
- PRKN (parkin RBR E3 ubiquitin protein ligase)
- ROMO1 (reactive oxygen species modulator 1)
- SFXN1 (sideroflexin 1)
- SFXN2 (sideroflexin 2)
- SFXN3 (sideroflexin 3)
- SFXN4 (sideroflexin 4)
- SFXN5 (sideroflexin 5)
- SLC25A15 (solute carrier family 25 member 15)
- SLC25A2 (solute carrier family 25 member 2)
- SLC25A29 (solute carrier family 25 member 29)
- SLC25A38 (solute carrier family 25 member 38)
- SLC25A39 (solute carrier family 25 member 39)
- SLC25A40 (solute carrier family 25 member 40)
- TIMM10 (translocase of inner mitochondrial membrane 10)
- TIMM10B (translocase of inner mitochondrial membrane 10B)
- TIMM17A (translocase of inner mitochondrial membrane 17A)
- TIMM21 (translocase of inner mitochondrial membrane 21)
- TIMM22 (translocase of inner mitochondrial membrane 22)
- TIMM23 (translocase of inner mitochondrial membrane 23)
- TIMM29 (translocase of inner mitochondrial membrane 29)
- TIMM44 (translocase of inner mitochondrial membrane 44)
- TIMM50 (translocase of inner mitochondrial membrane 50)
- TIMM9 (translocase of inner mitochondrial membrane 9)
- TOMM20 (translocase of outer mitochondrial membrane 20)
- TOMM20L (translocase of outer mitochondrial membrane 20 like)
- TOMM22 (translocase of outer mitochondrial membrane 22)
- TOMM34 (translocase of outer mitochondrial membrane 34)
- TOMM40 (translocase of outer mitochondrial membrane 40)
- TOMM40L (translocase of outer mitochondrial membrane 40 like)
- TOMM7 (translocase of outer mitochondrial membrane 7)
- TOMM70 (translocase of outer mitochondrial membrane 70)
- UCP1 (uncoupling protein 1)
- UCP2 (uncoupling protein 2)
- UCP3 (uncoupling protein 3)
- VDAC3 (voltage dependent anion channel 3)
- VPS35 (VPS35 retromer complex component)
